Disease: ACTH-independent macronodular adrenal hyperplasia 1
Species: Homo sapiens
Database: Alliance of Genome Resources disease annotations
Description: An ACTH-independent macronodular adrenal hyperplasia that has material basis in somatic mutation in the GNAS gene on chromosome 20q13.32.
Identifier: DOID:0111623
Synonyms: ACTH-independent adrenal Cushing syndrome, somatic; ACTH-independent Cushing syndrome; ACTH-independent macronodular adrenocortical hyperplasia; adrenal Cushing syndrome, due to AIMAH; adrenocorticotropic hormone-independent macronodular adrenal hyperplasia; AIMAH
Parent terms: is a ACTH-independent macronodular adrenal hyperplasia; is a Cushing Syndrome
Evidence codes: IAGP association of genotype and phenotype

Associated genes (1):
- GNAS (GNAS complex locus): implicated, IAGP PMID:12727968; IAGP
